Gene set: EoL-1-cell
Species: Homo sapiens
Database: Harmonizome dataset Sanger Dependency Map Cancer Cell Line Proteomics
Description: cell line derived from Acute Myeloid Leukemia Tumour (Cell Model Passports, SIDM00277)
Link: https://cellmodelpassports.sanger.ac.uk/passports/SIDM00277
Set type: cell line
Association: gene-cell line associations by differential expression of genes across cell lines
Measurement: protein expression by mass spectrometry

Higher abundance (100):
- ABCB10 (ATP binding cassette subfamily B member 10)
- ACTA1 (actin alpha 1, skeletal muscle)
- ACTR2 (actin related protein 2)
- ACTR3 (actin related protein 3)
- ALAD (aminolevulinate dehydratase)
- ALDH16A1 (aldehyde dehydrogenase 16 family member A1)
- ANKRD27 (ankyrin repeat domain 27)
- ARHGAP1 (Rho GTPase activating protein 1)
- ARHGAP17 (Rho GTPase activating protein 17)
- ARPC2 (actin related protein 2/3 complex subunit 2)
- ARPC3 (actin related protein 2/3 complex subunit 3)
- ARPC5 (actin related protein 2/3 complex subunit 5)
- BAX (BCL2 associated X, apoptosis regulator)
- CAT (catalase)
- CCT6B (chaperonin containing TCP1 subunit 6B)
- CELF2 (CUGBP Elav-like family member 2)
- CLIC1 (CLIC family member 1)
- COQ6 (coenzyme Q6, monooxygenase)
- CORO1A (coronin 1A)
- CSF3 (colony stimulating factor 3)
- CSK (C-terminal Src kinase)
- DCK (deoxycytidine kinase)
- DIAPH1 (diaphanous related formin 1)
- DNMT1 (DNA methyltransferase 1)
- ECHDC1 (ethylmalonyl-CoA decarboxylase 1)
- EIF4E (eukaryotic translation initiation factor 4E)
- EIF4EBP1 (eukaryotic translation initiation factor 4E binding protein 1)
- ENO3 (enolase 3)
- FABP5 (fatty acid binding protein 5)
- FNBP1 (formin binding protein 1)
- GALK1 (galactokinase 1)
- GAPVD1 (GTPase activating protein and VPS9 domains 1)
- GRB2 (growth factor receptor bound protein 2)
- GRWD1 (glutamate rich WD repeat containing 1)
- HEBP2 (heme binding protein 2)
- HGH1 (HGH1 cochaperone)
- HSP90AA4P (heat shock protein 90 alpha family class A member 4, pseudogene)
- INPP5D (inositol polyphosphate-5-phosphatase D)
- INSR (insulin receptor)
- IRF2BP2 (interferon regulatory factor 2 binding protein 2)
- ITGAL (integrin subunit alpha L)
- ITGB2 (integrin subunit beta 2)
- ITGB5 (integrin subunit beta 5)
- JUND (JunD proto-oncogene, AP-1 transcription factor subunit)
- KIF18A (kinesin family member 18A)
- LAT2 (linker for activation of T cells family member 2)
- LGR4 (leucine rich repeat containing G protein-coupled receptor 4)
- LOC102723922
- LSM4 (LSM4 homolog, U6 small nuclear RNA and mRNA degradation associated)
- LSM6 (LSM6 homolog, U6 small nuclear RNA and mRNA degradation associated)
- LUC7L2 (LUC7 like 2, pre-mRNA splicing factor)
- MAN2B1 (mannosidase alpha class 2B member 1)
- MAPK14 (mitogen-activated protein kinase 14)
- MED30 (mediator complex subunit 30)
- MEF2D (myocyte enhancer factor 2D)
- METAP1 (methionyl aminopeptidase 1)
- MMP3 (matrix metallopeptidase 3)
- MSN (moesin)
- MTA2 (metastasis associated 1 family member 2)
- MYLK (myosin light chain kinase)
- NDUFAB1 (NADH:ubiquinone oxidoreductase subunit AB1)
- NMRK2 (nicotinamide riboside kinase 2)
- NUP54 (nucleoporin 54)
- NUP62 (nucleoporin 62)
- PA2G4 (proliferation-associated 2G4)
- PADI2 (peptidyl arginine deiminase 2)
- PAPSS1 (3'-phosphoadenosine 5'-phosphosulfate synthase 1)
- PDS5A (PDS5 cohesin associated factor A)
- PLS1 (plastin 1)
- PM20D2 (peptidase M20 domain containing 2)
- POLD3 (DNA polymerase delta 3, accessory subunit)
- PPIH (peptidylprolyl isomerase H)
- PPP2R1A (protein phosphatase 2 scaffold subunit Aalpha)
- PPP6R1 (protein phosphatase 6 regulatory subunit 1)
- PTPN6 (protein tyrosine phosphatase non-receptor type 6)
- PXK (PX domain containing serine/threonine kinase like)
- PYCARD (PYD and CARD domain containing)
- RAB8A (RAB8A, member RAS oncogene family)
- RAVER1 (ribonucleoprotein, PTB binding 1)
- RHOA (ras homolog family member A)
- RNASEL (ribonuclease L)
- RNF130 (ring finger protein 130)
- RNH1 (ribonuclease/angiogenin inhibitor 1)
- RP9 (RP9 pre-mRNA splicing factor)
- RPL10 (ribosomal protein L10)
- SAMHD1 (SAM and HD domain containing deoxynucleoside triphosphate triphosphohydrolase 1)
- SLBP (stem-loop histone mRNA binding protein)
- SNRPF (small nuclear ribonucleoprotein polypeptide F)
- SUMO1 (small ubiquitin like modifier 1)
- SYNCRIP (synaptotagmin binding cytoplasmic RNA interacting protein)
- TAOK3 (TAO kinase 3)
- TEX2 (testis expressed 2)
- TPM2 (tropomyosin 2)
- TRIM16 (tripartite motif containing 16)
- TSHZ2 (teashirt zinc finger homeobox 2)
- UBL5 (ubiquitin like 5)
- UBQLN2 (ubiquilin 2)
- UBR5 (ubiquitin protein ligase E3 component n-recognin 5)
- VAMP8 (vesicle associated membrane protein 8)
- ZYX (zyxin)

Lower abundance (98):
- ACOX1 (acyl-CoA oxidase 1)
- ACYP2 (acylphosphatase 2)
- ADAM17 (ADAM metallopeptidase domain 17)
- ANKS6 (ankyrin repeat and sterile alpha motif domain containing 6)
- APC2 (APC regulator of Wnt signaling pathway 2)
- APOL2 (apolipoprotein L2)
- ATP2C1 (ATPase secretory pathway Ca2+ transporting 1)
- ATP4A (ATPase H+/K+ transporting subunit alpha)
- ATP6V0A1 (ATPase H+ transporting V0 subunit a1)
- BAD (BCL2 associated agonist of cell death)
- BAIAP2 (BAR/IMD domain containing adaptor protein 2)
- BAP1 (BRCA1 associated deubiquitinase 1)
- BCL2L1 (BCL2 like 1)
- CD276 (CD276 molecule)
- CD2AP (CD2 associated protein)
- CNNM3 (cyclin and CBS domain divalent metal cation transport mediator 3)
- COX16 (cytochrome c oxidase assembly factor COX16)
- DNASE2 (deoxyribonuclease 2, lysosomal)
- EMC4 (ER membrane protein complex subunit 4)
- EMC8 (ER membrane protein complex subunit 8)
- ENGASE (endo-beta-N-acetylglucosaminidase)
- EXD2 (exonuclease 3'-5' domain containing 2)
- FADS1 (fatty acid desaturase 1)
- FAM177A1 (family with sequence similarity 177 member A1)
- FARS2 (phenylalanyl-tRNA synthetase 2, mitochondrial)
- FHL3 (four and a half LIM domains 3)
- FLOT1 (flotillin 1)
- FMN1 (formin 1)
- FYTTD1 (forty-two-three domain containing 1)
- GIPC1 (GIPC PDZ domain containing family member 1)
- HLA-E (major histocompatibility complex, class I, E)
- HPF1 (histone PARylation factor 1)
- HYCC1 (hyccin PI4KA lipid kinase complex subunit 1)
- IBA57 (iron-sulfur cluster assembly factor IBA57)
- IGSF8 (immunoglobulin superfamily member 8)
- INTS10 (integrator complex subunit 10)
- ISCA2 (iron-sulfur cluster assembly 2)
- KANSL3 (KAT8 regulatory NSL complex subunit 3)
- KIAA2013 (KIAA2013)
- KIF23 (kinesin family member 23)
- KLF13 (KLF transcription factor 13)
- KRT2 (keratin 2)
- KRT33B (keratin 33B)
- LOC100129636
- LOC101927523
- LYPLAL1 (lysophospholipase like 1)
- MED19 (mediator complex subunit 19)
- MFN1 (mitofusin 1)
- MKKS (MKKS centrosomal shuttling protein)
- MRPL2 (mitochondrial ribosomal protein L2)
- MTFP1 (mitochondrial fission process 1)
- MTPAP (mitochondrial poly(A) polymerase)
- MYO1C (myosin IC)
- MYO6 (myosin VI)
- NCSTN (nicastrin)
- NF2 (NF2, moesin-ezrin-radixin like (MERLIN) tumor suppressor)
- NFASC (neurofascin)
- NLRP1 (NLR family pyrin domain containing 1)
- NSRP1 (nuclear speckle splicing regulatory protein 1)
- NSUN5 (NOP2/Sun RNA methyltransferase 5)
- OS9 (OS9 endoplasmic reticulum lectin)
- PER1 (period circadian regulator 1)
- PLOD3 (procollagen-lysine,2-oxoglutarate 5-dioxygenase 3)
- PLXNA1 (plexin A1)
- PPIC (peptidylprolyl isomerase C)
- PPM1L (protein phosphatase, Mg2+/Mn2+ dependent 1L)
- PPP1R2 (protein phosphatase 1 regulatory inhibitor subunit 2)
- PTBP2 (polypyrimidine tract binding protein 2)
- PTPN18 (protein tyrosine phosphatase non-receptor type 18)
- RAB32 (RAB32, member RAS oncogene family)
- RARS2 (arginyl-tRNA synthetase 2, mitochondrial)
- RBM15B (RNA binding motif protein 15B)
- RFX5 (regulatory factor X5)
- RHEB (Ras homolog, mTORC1 binding)
- RNF149 (ring finger protein 149)
- RPL37 (ribosomal protein L37)
- RPLP1 (ribosomal protein lateral stalk subunit P1)
- RSL24D1 (ribosomal L24 domain containing 1)
- SDE2 (spliceosome associated SDE2)
- SEC61G (SEC61 translocon subunit gamma)
- SEL1L (SEL1L adaptor subunit of SYVN1 ubiquitin ligase)
- SIL1 (SIL1 nucleotide exchange factor)
- SIRT3 (sirtuin 3)
- SLC34A2 (solute carrier family 34 member 2)
- SLC9A6 (solute carrier family 9 member A6)
- SNRPB2 (small nuclear ribonucleoprotein polypeptide B2)
- SPRYD4 (SPRY domain containing 4)
- SUMF2 (sulfatase modifying factor 2)
- THAP11 (THAP domain containing 11)
- TLK1 (tousled like kinase 1)
- TMEM223 (transmembrane protein 223)
- TRIP11 (thyroid hormone receptor interactor 11)
- TTN (titin)
- TUBB4A (tubulin beta 4A class IVa)
- URB1 (URB1 ribosome biogenesis factor)
- VMA12 (vacuolar ATPase assembly factor VMA12)
- XTBD1 (XRN2 binding domain containing 1)
- ZNF281 (zinc finger protein 281)
